NAB1 (Homo sapiens): relations recorded in curated interaction databases

NAB1 interacts with AKTIP (IntAct/BioGRID) [PMID 26186194, 28514442, 33961781]; CENPJ (IntAct/BioGRID) [PMID 26496610]; CHD4 (BioGRID) [PMID 16574654]; EEF1AKMT3 (BioGRID) [PMID 33961781]; EGLN3 (BioGRID) [PMID 26972000]; EGR1 (IntAct/BioGRID/HPRD) [PMID 7624335, 28514442, 33961781]; ELAVL1 (BioGRID) [PMID 19322201]; ENO1 (BioGRID) [PMID 22658674]; ESR2 (BioGRID) [PMID 29509190]; HNRNPH1 (BioGRID) [PMID 26760575]; MOV10 (BioGRID) [PMID 22658674]; MVK (BioGRID) [PMID 33961781]; NAB2 (IntAct/BioGRID) [PMID 28514442, 33961781]; NXF1 (BioGRID) [PMID 22658674]; PML (BioGRID) [PMID 34795231]; POU2AF1 (IntAct/BioGRID) [PMID 20211142]; PRICKLE4 (BioGRID) [PMID 33961781]; SDHA (IntAct/BioGRID) [PMID 30021884]; SHMT2 (BioGRID) [PMID 22658674]; TIPARP (BioGRID) [PMID 35439318]; TP53 (BioGRID) [PMID 34795231]; TRIM25 (BioGRID) [PMID 29117863]; YTHDC1 (BioGRID) [PMID 34048709].